19331821-SuppTable3
Homo sapiens, Harmonizome dataset GeneSigDB Published Gene Signatures

Study: PMID:19331821
Link: http://genesigdb.org/genesigdb/signaturedetail.jsp?signatureId=19331821-SuppTable3
Set type: PubMedID
Association: gene-PubMedID associations by PubMedID of publication reporting gene signature
Measurement: association by data aggregation

Genes (23):
- ABCA6 (ATP binding cassette subfamily A member 6)
- ADAMTSL4 (ADAMTS like 4)
- ADGRG1 (adhesion G protein-coupled receptor G1)
- BAALC (BAALC binder of MAP3K1 and KLF4)
- CCN5 (cellular communication network factor 5)
- CDC50B (cell division cycle 50 P4-ATPase accessory subunit B)
- CMAHP (cytidine monophospho-N-acetylneuraminic acid hydroxylase, pseudogene)
- DPT (dermatopontin)
- EPHB1 (EPH receptor B1)
- ERBB3 (erb-b2 receptor tyrosine kinase 3)
- GALNT12 (polypeptide N-acetylgalactosaminyltransferase 12)
- HAPLN1 (hyaluronan and proteoglycan link protein 1)
- IL13RA2 (interleukin 13 receptor subunit alpha 2)
- MGARP (mitochondria localized glutamic acid rich protein)
- MMP3 (matrix metallopeptidase 3)
- PPP1R3C (protein phosphatase 1 regulatory subunit 3C)
- PTGIS (prostaglandin I2 synthase)
- PTGS1 (prostaglandin-endoperoxide synthase 1)
- PTPRR (protein tyrosine phosphatase receptor type R)
- SCN9A (sodium voltage-gated channel alpha subunit 9)
- SRGN (serglycin)
- SYNGR1 (synaptogyrin 1)
- TEK (TEK receptor tyrosine kinase)
